cryptorchidism
Homo sapiens, Harmonizome dataset GAD Gene-Disease Associations

Cryptorchidism (derived from the Greek κρυπτός, kryptos, meaning hidden and ὄρχις, orchis, meaning testicle) is the absence of one or both testes from the scrotum. It is the most common birth defect regarding male genitalia. In unique cases, cryptorchidism can develop later in life, often as late as young adulthood. About 3% of full-term and 30% of premature infant boys are born with at least one undescended testis. However, about 80% of cryptorchid testes descend by the first year of life (the majority within three months), making the true incidence of cryptorchidism around 1% overall. Cryptorchidism is distinct from monorchism the condition of having only one testicle. (Experimental Factor Ontology, EFO_0004562)

Set type: disease
Association: gene-disease associations curated from genetic association studies
Measurement: genetic association by data aggregation from genome-wide association and other genetic association studies

Genes (5):
AR, ESR1, HOXA10, INSL3, RXFP2
